Organism: Homo sapiens
Source: Harmonizome dataset Pathway Commons Protein-Protein Interactions
Set type: interacting protein
Association: protein-protein associations from low-throughput or high-throughput protein-protein interaction data
Measurement: association by data aggregation

Genes (731):
AARS2, AASS, ABCB7, ACAD9, ACADVL, ACIN1, ACLY, ACOT8, ACOT9, ACTL6A, ADNP, AFDN, AFG3L2, AGK, AGPS, AHCY, AHSA1, AICDA, AIFM1, AKAP8, AKAP8L, ALDH18A1, ALDH1B1, ALDH1L2, ALDH2,
AMOT, ANAPC1, AP2M1, ARF4, ARHGEF2, ARL1, ASS1, ATAD2, ATAD3A, ATAD3B, ATG2B, ATP1A1, ATP2A2, ATP2A3, ATP5F1A, ATP5F1B, ATP5F1C, ATP5MF, ATP5MG, ATP5PB, ATP5PD, ATXN1, ATXN10, BAG2, BAZ1B,
BCAR1, BCAR3, BCLAF1, BCR, BDH1, BIN1, BRCA1, C10orf90, C1QBP, CACYBP, CAD, CALU, CARM1, CAV1, CBL, CBLB, CCN1, CCT2, CCT3, CCT4, CCT5, CCT6A, CCT8, CDC42, CDCP1,
CDK1, CEBPZ, CEPT1, CHCHD1, CHD4, CHTF18, CKAP4, CLPB, CLPX, CLTC, COIL, COPB1, COPG1, COPG2, COQ8A, COX4I1, CPT1A, CPT2, CPVL, CRK, CSE1L, CTNNA1, CTNND1, CTSB, CUL1,
CUL3, CUL5, CYB5R4, DAP3, DARS2, DBT, DDB1, DDX1, DDX17, DDX20, DDX27, DDX28, DDX39B, DDX3X, DDX3Y, DDX4, DDX5, DDX52, DHX15, DHX30, DICER1, DIMT1, DKC1, DLD, DMC1,
DNAJA1, DNAJA2, DNAJB11, DNAJB2, DNAJB6, DNTTIP2, DPM1, DUT, DYNC1H1, EBNA1BP2, ECH1, ECI1, EEF1A1, EEF1A1P5, EEF1A2, EEF1G, EFNB1, EFTUD2, EGFR, EIF2B3, EIF3E, EIF3I, EIF4A1, EIF4ENIF1, ELP1,
EP400, EPHA2, EPHB4, ERAL1, ERBB2, ERCC3, ERLIN2, ETFA, ETV5, FAM131C, FAM27E3, FANCD2, FARS2, FASN, FASTKD1, FASTKD2, FASTKD4, FBL, FBXL16, FBXW7, FBXW8, FHL2, FKBP5, FLAD1, FUS,
GADD45GIP1, GANAB, GBF1, GCDH, GCFC2, GCN1, GEMIN2, GEMIN4, GFI1B, GLDC, GLUD1, GPRASP2, GRB2, GRPEL1, GRSF1, GTF2I, GTF3C1, GTF3C2, GTF3C3, GTF3C4, GTPBP10, H1-10, H1-4, H2BC13, H2BC7,
H3C2, HACL2, HADHA, HADHB, HARS2, HASPIN, HAX1, HBD, HDAC1, HDAC11, HDAC2, HDHD5, HEATR1, HELLS, HHIP, HIGD1A, HJURP, HK1, HNF4A, HNRNPA0, HNRNPC, HNRNPDL, HNRNPF, HNRNPH1, HNRNPH2,
HNRNPK, HNRNPUL1, HSD17B10, HSD17B12, HSP90AA1, HSP90AB1, HSP90B1, HSPA1B, HSPA4, HSPA4L, HSPA5, HSPA8, HSPA9, HSPB1, HSPD1, HSPH1, HTT, HUWE1, IDH3A, IDH3B, IDH3G, IFNGR2, IGF2BP1, IGF2BP2, IGF2BP3,
IK, IKZF1, IMMT, IPO13, IPO4, IPO7, IPO9, IQGAP2, IQGAP3, IRAK1, IRS4, ISCA1, JAK2, KARS1, KDM1A, KDM4A, KIF5B, KNDC1, KPNA2, KPNA4, KPNB1, KRAS, KRT1, KRT14, KRT17,
KRT5, KRT6A, LAMTOR5, LATS2, LETM1, LIMD1, LMNA, LNX2, LONP1, LRPPRC, LRRC59, MACC1, MAGED1, MAGED2, MAIP1, MALSU1, MAN1B1, MAP3K1, MAP3K3, MAPKAP1, MARS1, MATR3, MAX, MCAT, MCCC2,
MCM2, MCM3, MCM4, MCM5, MCM7, MCU, MDN1, ME2, MET, METTL17, MLF2, MMAB, MMS19, MMUT, MOB1A, MOGS, MOV10, MPDZ, MRM1, MRM3, MRPL1, MRPL10, MRPL11, MRPL12, MRPL13,
MRPL14, MRPL15, MRPL16, MRPL17, MRPL18, MRPL19, MRPL2, MRPL20, MRPL21, MRPL22, MRPL24, MRPL27, MRPL28, MRPL3, MRPL32, MRPL37, MRPL39, MRPL4, MRPL40, MRPL41, MRPL43, MRPL44, MRPL46, MRPL47, MRPL48,
MRPL49, MRPL50, MRPL51, MRPL54, MRPL55, MRPL58, MRPL9, MRPS10, MRPS11, MRPS14, MRPS15, MRPS16, MRPS17, MRPS18A, MRPS18B, MRPS2, MRPS21, MRPS22, MRPS23, MRPS24, MRPS25, MRPS26, MRPS27, MRPS28, MRPS30,
MRPS31, MRPS34, MRPS35, MRPS5, MRPS6, MRPS7, MRPS9, MRRF, MSH2, MSH3, MSH6, MTG1, MTIF2, MTPAP, MTRES1, MYBBP1A, MYC, MYCBP2, MYH9, MYO1C, MYO5C, MYO9A, MYO9B, NDUFA10, NDUFA13,
NDUFA5, NDUFA8, NDUFA9, NDUFAF3, NDUFS1, NDUFS2, NDUFS3, NDUFS7, NDUFS8, NDUFV1, NEK9, NFKB2, NFKBIA, NFKBIB, NGF, NGRN, NIPSNAP1, NISCH, NME4, NOA1, NONO, NOP2, NOP56, NOS2, NRF1,
NSUN4, NTRK1, NUCLEOLIN, NUP133, NUP153, NUP85, NUP93, NUP98, OAT, OBI1, OCIAD2, OXA1L, P4HA1, P4HA2, PARS2, PAXBP1, PCBP1, PCCB, PCMT1, PDCD11, PDK3, PELO, PES1, PEX19, PGAM5,
PHB1, PHB2, PHIP, PHLDA3, PIK3R1, PIK3R2, PIK3R3, PKP2, PLK1, PLOD3, PML, PMPCA, PMPCB, PNN, PNPT1, POLA1, POLD1, POLDIP2, POLE, POLR2A, POLR2B, POLRMT, PPAN, PPP1CA, PPP2CA,
PPP2R1A, PPP2R5E, PPP5C, PPP6C, PPP6R1, PPP6R3, PPT1, PRDX1, PRDX2, PRDX3, PRDX4, PRDX5, PRKDC, PRMT6, PRORP, PRPF6, PSIP1, PSMA1, PSMA2, PSMA3, PSMA4, PSMA5, PSMA7, PSMB1, PSMB3,
PSMB4, PSMB5, PSMC1, PSMC2, PSMC3, PSMC4, PSMC6, PSMD12, PSMD2, PSMD3, PSMD4, PSME4, PSPC1, PTCD1, PTCD3, PTGES2, PTGES3, PTK2, PTK2B, PTPN14, PUS1, PUSL1, PXN, PYCR2, RACK1,
RAD51, RAF1, RANBP2, RARS2, RASA1, RB1, RBFA, RBM12B-AS1, RBM14, RBM22, RBM28, RBM34, RCC1L, RCN1, RCN2, RCOR2, RELA, RFC2, RFC3, RFC4, RFC5, RIF1, RNF34, RNGTT, RNH1,
ROCK2, RPL23, RPN1, RPN2, RPP30, RPS18, RPS26, RPS27, RPS4X, RPSA, RPUSD3, RPUSD4, RRP12, RUNX1, RUVBL1, RUVBL2, S100A11, SARNP, SARS1, SARS2, SCFD1, SDHA, SEC16A, SEC24C, SEC31A,
SEC61A1, SERPINA12, SF3A1, SF3B2, SFN, SFPQ, SFXN1, SHC1, SHMT2, SHOC2, SKP1, SLC25A1, SLC25A10, SLC25A11, SLC25A12, SLC25A13, SLC25A18, SLC25A3, SLC25A4, SLC25A42, SLC25A5, SLC25A6, SLC3A2, SLIRP, SLIT2,
SMAD9, SMARCA5, SMARCC1, SMC1A, SMC2, SMC3, SMC4, SMN2, SNRNP200, SNRPA, SNW1, SON, SPAG17, SPATA7, SPTLC1, SQOR, SQSTM1, SRRM2, SSBP1, SSR4, STAG1, STAT1, STAT3, STAT5B, STK3,
STK4, STOML2, STUB1, STXBP4, SUCLA2, SUCLG1, SUGT1, SUPV3L1, SYNE2, TARS2, TBL1XR1, TCP1, TEFM, TFAM, TFB1M, TFG, TFIP11, THNSL1, THRAP3, TIMM21, TIMM50, TMLHE, TMPO, TNFRSF1A, TNFRSF1B,
TNK2, TOP1, TOP2A, TP53, TRIM28, TRIM29, TRMT10C, TRMT1L, TRRAP, TRUB2, TSLIG3B, TTC27, TTF2, TUBA1A, TUBA1C, TUBA4A, TUBB, TUBB2A, TUBB2B, TUBB4A, TUBB4B, TUBB6, TUBG1, TUBGCP2, TUFM,
TWNK, TXN, U2SURP, UBB, UBC, UBE3C, UBR2, UBR5, UPF1, UQCRC1, UQCRC2, UQCRFS1, UQCRQ, USP7, USP9X, UTP14A, UTP18, UTP4, UTP6, VARS2, VCP, VDAC1, VDAC3, VHL, VPS54,
WDR33, WDR36, WDR6, WDR74, WDR77, WRNIP1, XAB2, XPO1, XPO5, XPOT, XRCC5, XRCC6, XRN1, YARS2, YBX2, YBX3, YES1, YLPM1, YME1L1, YWHAB, YWHAE, YWHAG, YWHAH, YWHAQ, YWHAZ,
ZBTB22, ZFR, ZMYM2, ZNF121, ZNF281, ZNF326

Gene set: DNAJA3
DnaJ (Hsp40) homolog, subfamily A, member 3. This gene encodes a member of the DNAJ/Hsp40 protein family. DNAJ/Hsp40 proteins stimulate the ATPase activity of Hsp70 chaperones and play critical roles in protein folding, degradation, and multimeric complex assembly. The encoded protein is localized to mitochondria and mediates several cellular processes including proliferation, survival and apoptotic signal transduction. The encoded protein also plays a critical role in tumor suppression through interactions with oncogenic proteins including ErbB2 and the p53 tumor suppressor protein. Alternatively spliced transcript variants encoding multiple isoforms have been observed for this gene. [provided by RefSeq, Aug 2011] (NCBI Entrez Gene Database, 9093)
Link: http://www.ncbi.nlm.nih.gov/gene/9093
